# negative regulation of double-strand break repair via nonhomologous end joining

Organism: Schizosaccharomyces pombe
Source: Gene Ontology annotations
Aspect: biological process
Evidence codes: IMP mutant phenotype

Any process that stops, prevents or reduces the frequency, rate or extent of double-strand break repair via nonhomologous end joining.

Genes annotated directly (1):
- cdc2 (cyclin-dependent protein kinase Cdk1/Cdc2): involved in, IMP (happens during mitotic G2 phase) PMID:25533340

Identifier: GO:2001033
Synonyms: negative regulation of NHEJ
Parent terms: is a negative regulation of double-strand break repair; is a regulation of double-strand break repair via nonhomologous end joining
Regulates: negatively regulates double-strand break repair via nonhomologous end joining
